GO term: clathrin adaptor complex
Species: Sus scrofa
Database: Gene Ontology annotations
Description: A membrane coat adaptor complex that links clathrin to a membrane.
Identifier: GO:0030131
Parent terms: is a AP-type membrane coat adaptor complex; part of clathrin coat
Child terms with annotated genes: AP-1 adaptor complex (12); AP-2 adaptor complex (10)
Aspect: cellular component
Evidence codes: IEA electronic annotation

Genes annotated directly: part of, IEA (19):
AP1B1, AP1M1, AP1M2, AP2A1, AP2A2, AP2B1, AP2M1, AP3B1, AP3M1, AP3M2, AP4B1, AP4M1, AP5M1, ARCN1, FCHO1, FCHO2, PPP1R21, SGIP1, STON2

Further genes annotated to more specific terms (11):
AP1S1 AP2S1 AP1S2 CLBA1 AP1G2 SLC18A3 EPS15 AP1S3 TBC1D5 AFTPH AP1G1
